vri (vrille)
Drosophila melanogaster, TFLink, small- and large-scale evidence

Targets (2):
- cry (cryptochrome)
- Clk (Clock)
